Phenotype: muscle cell of abdominal 3 lateral transverse muscle 1
Species: Drosophila melanogaster
Database: FlyBase phenotype annotations (phenotypic class, or the anatomical structure affected)
Description: Any muscle cell (FBbt:00005074) that is part of some abdominal 3 lateral transverse muscle 1 (FBbt:00058579).
Identifier: FBbt:00000766
Synonyms: A3 LT1 cell
Parent terms: is a muscle cell of A1-7 lateral transverse muscle 1; is a abdominal 3 lateral transverse muscle cell; part of abdominal 3 lateral transverse muscle 1

Genes whose perturbation gives this phenotype (4):
- ap (apterous): ap<P44> PMID:1524829; ap<hs.PB> PMID:1524829
- Dr (Drop): Dr<Δ68> PMID:9486795
- drl (derailed): drl<R343> PMID:8787750; drl<R300> PMID:8787750
- insc (inscuteable): insc<P8> PMID:7615665
